GO term: IMP salvage
Species: Xenopus tropicalis
Database: Gene Ontology annotations
Description: Any process which produces inosine monophosphate from derivatives of it, without de novo synthesis.
Identifier: GO:0032264
Parent terms: is a IMP biosynthetic process; is a purine ribonucleotide salvage
Aspect: biological process
Evidence codes: IBA biological aspect of ancestor; IEA electronic annotation

Genes annotated directly (4):
- ampd1 (adenosine monophosphate deaminase 1): acts upstream of or within, IEA
- ampd2 (adenosine monophosphate deaminase 2): acts upstream of or within, IEA
- ampd3 (adenosine monophosphate deaminase 3): acts upstream of or within, IEA
- hprt1 (hypoxanthine phosphoribosyltransferase 1): acts upstream of or within, IEA | involved in, IBA
